SMAD3 (SMAD family member 3)
Homo sapiens, ChEA3 tissue library, circulatory

Content: genes co-expressed with the factor in samples of this tissue

Co-expressed genes (300):
TICAM1, FOSL1, ZYX, NCOR2, CEP170B, STX1A, LASP1, ZNF319, DPP9, TFE3, PPRC1, SPATS2L, HPX, AOC2, NR1D1, GARIN1A, AC005077.14, SUPT6H, SERPINE1, VPS37C, SCAF1, PPP1R18, ANO7L1, KCTD13, MIER2,
KCTD5, TRAF3, PI4K2A, PML, FBRS, DPY19L2P5, SLC35C1, JADE2, PDPK1, SEC16A, GRINA, EIF4G1, C17orf100, RRS1, RP11-730A19.9, TWNK, NOL6, RASSF1, SLC25A28, SHFL, SUPT5H, GMEB2, NHLH1, PPAN-P2RY11, PYY2,
LY6E, SHISA5, FAM194C, ABC13-47488600E17.1, LRRC59, SLC25A22, RP1-102E24.6, LRRC71, ZC3H18, TECTA, TXNDC11, TNFRSF12A, AP3D1, RIPOR1, RP11-453E17.3, FARSA, ICAM1, ASCC2, TRIM14, KIFC3, NAV2, CLASRP, QSOX2, RMDN3, REM2,
KLF16, CITED2, SP6, ETV7, COTL1, SRP68, HGS, GNG3, RPTOR, BCAN, PPP6R1, SURF6, NLGN3, TSSK5P, SACK1G, LOXL2, KCNE5, RP11-686D22.3, RELA, CDC42EP1, ZNF777, SQSTM1, SLC38A12, CMTR1, PYY,
CEP104, ZC3H3, AC068134.10, GBF1, MAFK, METAP1D, BCL9L, ARTN, EHD1, CLDN6, PISD, AMOTL2, SLC5A11, YKT6, CYP2S1, EEFSEC, USP36, RUSC2, SPRED3, TRIM26, ANKFY1, NPHP4, HELZ2, ASB6, ZNFX1,
PRKXP1, SLC7A1, ZNF425, KLHL29, MGRN1, POM121C, CCR10, SOX30, DNAJC11, CYP21A1P, UNC93B1, SLC8A2, PLOD3, REN, PATL1, GTPBP1, SYCE2, SGTA, PIP5K1A, FHL3, ZNF316, SORBS3, SNAPC4, TTLL11, OGFR,
TEKT1, ARL14, ERCC2, ZNF598, ATP2B3, SRM, SMTNL1, RAPGEFL1, CORO7-PAM16, RBCK1, RAVER1, PDPK2P, ATP6V0C, BNIP3P11, MAPK7, MYBBP1A, DHX37, CDC42EP2, ARHGDIA, IFIT3, NFKB2, GPR4, OLFM5P, GDF15, MIEF1,
KLC2, RP11-250H24.2, VWA3A, CDK20, ZNF385A, NAPA, CMPK2, RP11-330H6.5, SRMS, MYD88, RP11-113K21.3, BAG3, ZFAND3, NCLN, NACC1, ZNF296, PFN1P6, MC5R, GJB5, HCG9P5, SAP130, CSNK1D, AC141586.5, CAPN15, IRF7,
C2orf66, CDKN2A, CRTC2, HIRA, GAL3ST2, ARHGAP23, ZFP41, KLRG2, NLRP9, POMT2, GPR75, RSAD2, ZNF696, SMTN, IFIT5, OR7E115P, FNDC8, ASMTL, ISG15, IFIT1, TRIM6, MICAL2, ZNF628, SNAPC2, OR2K2,
CDC42EP4, RAB11FIP5, UBE2Z, FUBP3, PEA15, TRNP1, SIRT6, DHX58, BRPF3, CNTNAP1, TRIP6, PTBP1, TBC1D10B, PARP10, CEP164, PRRC2A, MX1, P4HB, APC2, OAS3, EMC6, AHRR, OSGIN1, CCDC9, USP18,
SF1, LLNLR-304A6.2, BCL3, TRIM8, PROZ, ARHGAP39, TGFB1I1, RAB5C, RP11-51F16.9, DASS-161H22.6, EPHA2, PLAC8L1, SLC6A13, LRSAM1, SMIM23, HSD17B3, RP11-6L6.2, C2CD2L, CACTIN, WDR88, ACR, HERC6, SPHK1, DCLRE1CP1, ATP5MF-PTCD1,
SRC, C11orf68, FAM86C1P, MYDGF, FUT7, NEURL3, PDLIM7, RTP4, ATP13A1, ZFPM1, OAS2, ZSWIM9, RP4-740C4.5, SNAPC1, C11orf91, RP11-1319K7.1, RP11-195E2.2, IFI6, TIGD4, SETD1A, GARIN1B, SLC9A8, RTN4, FCF1P2, CTC-281F24.5
